Compound: DAPSONE
Species: Homo sapiens
Database: DGIdb

Targets (11):
- GNRH1 (gonadotropin releasing hormone 1): NCI
- CYP1A2 (cytochrome P450 family 1 subfamily A member 2): DTC
- G6PD (glucose-6-phosphate dehydrogenase): FDA
- CYB5R3 (cytochrome b5 reductase 3): PharmGKB
- CYP2C9 (cytochrome P450 family 2 subfamily C member 9): DTC
- HLA-B (major histocompatibility complex, class I, B): PharmGKB
- CYP2D6 (cytochrome P450 family 2 subfamily D member 6 (gene/pseudogene)): DTC
- HLA-A (major histocompatibility complex, class I, A): PharmGKB
- CYP3A4 (cytochrome P450 family 3 subfamily A member 4): DTC, PharmGKB
- HLA-DRB1 (major histocompatibility complex, class II, DR beta 1): PharmGKB
- TAS2R40 (taste 2 receptor member 40): agonist; GuideToPharmacology
